Organism: Homo sapiens
Source: DSigDB
Evidence: approved drug, ChEMBL activity

Targets (4):
- ESR1 (estrogen receptor 1): Potency 12589.3 nM
- AR (androgen receptor): Potency 31.6 nM
- NR3C1 (nuclear receptor subfamily 3 group C member 1): Potency 15848.9 nM
- RORC (RAR related orphan receptor C): Potency 16785.5 nM

Compound: methyltestosterone
